Abnormal Iris Morphology MP:0001322
Mus musculus, Enrichr library MGI Mammalian Phenotype Level 4 2024

Set type: genes associated with a phenotype
Resource: http://www.informatics.jax.org/

Genes (57):
- Glyr1 (glyoxylate reductase 1 homolog (Arabidopsis))
- Mitf (melanogenesis associated transcription factor)
- Hsd17b4 (hydroxysteroid (17-beta) dehydrogenase 4)
- Ints15 (integrator complex subunit 15)
- Tyrp1 (tyrosinase-related protein 1)
- Otx2 (orthodenticle homeobox 2)
- Fam163a (family with sequence similarity 163, member A)
- Crygd (crystallin, gamma D)
- Atf4 (activating transcription factor 4)
- Cubn (cubilin)
- Prdm4 (PR domain containing 4)
- Slc20a2 (solute carrier family 20, member 2)
- Abi2 (abl interactor 2)
- Kat14 (lysine acetyltransferase 14)
- Sirt1 (sirtuin 1)
- Nrg1 (neuregulin 1)
- Ftx (Ftx transcript, Xist regulator, non-protein coding)
- Tgfa (transforming growth factor alpha)
- Bcar3 (breast cancer anti-estrogen resistance 3)
- Agap1 (ArfGAP with GTPase domain, ankyrin repeat and PH domain 1)
- Bmp4 (bone morphogenetic protein 4)
- Jmjd1c (jumonji domain containing 1C)
- Loxl1 (lysyl oxidase-like 1)
- Foxe3 (forkhead box E3)
- Cpap (centrosome assembly and centriole elongation protein)
- Ltbp2 (latent transforming growth factor beta binding protein 2)
- Itpr1 (inositol 1,4,5-trisphosphate receptor 1)
- Elmod1 (ELMO/CED-12 domain containing 1)
- Duoxa2 (dual oxidase maturation factor 2)
- Pex6 (peroxisomal biogenesis factor 6)
- Pax6 (paired box 6)
- Fgf7 (fibroblast growth factor 7)
- Tfap2a (transcription factor AP-2, alpha)
- Foxc2 (forkhead box C2)
- Map3k1 (mitogen-activated protein kinase kinase kinase 1)
- Lyst (lysosomal trafficking regulator)
- Nptn (neuroplastin)
- Ppp1r13l (protein phosphatase 1, regulatory subunit 13 like)
- Elovl5 (ELOVL fatty acid elongase 5)
- Gpnmb (glycoprotein (transmembrane) nmb)
- Lmx1b (LIM homeobox transcription factor 1 beta)
- Col4a1 (collagen, type IV, alpha 1)
- Foxc1 (forkhead box C1)
- Jag1 (jagged 1)
- Col18a1 (collagen, type XVIII, alpha 1)
- Spns2 (SPNS lysolipid transporter 2, sphingosine-1-phosphate)
- Gja1 (gap junction protein, alpha 1)
- Otx1 (orthodenticle homeobox 1)
- Ube3b (ubiquitin protein ligase E3B)
- Pxdn (peroxidasin)
- Gja8 (gap junction protein, alpha 8)
- Dsg1a (desmoglein 1 alpha)
- Gas1 (growth arrest specific 1)
- Tdrd7 (tudor domain containing 7)
- Grip1 (glutamate receptor interacting protein 1)
- Cyb561 (cytochrome b-561)
- Myo10 (myosin X)
